STA2
Homo sapiens, Probes & Drugs

Targets (7):
- PTGER2 (prostaglandin E receptor 2): biochemical pActivity 6.66
- PTGER3 (prostaglandin E receptor 3): biochemical pActivity 7.64
- PTGFR (prostaglandin F receptor): biochemical pActivity 7.01
- HPGDS (hematopoietic prostaglandin D synthase): biochemical pActivity 5.8
- TBXA2R (thromboxane A2 receptor): biochemical pActivity 7.77
- TBXAS1 (thromboxane A synthase 1): biochemical pActivity 7.85
- PTGER4 (prostaglandin E receptor 4): biochemical pActivity 6.46
